Organism: Dictyostelium discoideum
Source: Gene Ontology annotations
Aspect: biological process
Evidence codes: IBA biological aspect of ancestor; IEA electronic annotation

Genes annotated directly (1):
- rad50 (DNA recombination/repair protein): involved in, IBA; IEA

GO term: telomere maintenance via recombination
Any recombinational process that contributes to the maintenance of proper telomeric length.
Identifier: GO:0000722
Parent terms: is a telomere maintenance; is a mitotic recombination
